Organism: Homo sapiens
Source: ChEA3 tissue library, lymphatic
Content: genes co-expressed with the factor in samples of this tissue

Co-expressed genes (300):
KCNMB3P1, KCND2, BRAFP1, RP11-656G20.1, ZNF536, PCDHB18P, PSAPL1, STK32A, ESRRG, SEMA3E, SOD2P1, MTCO3P43, AC004022.8, IRX2, RPS3AP39, MTND3P22, SGO1P1, UBE2V1P11, ZNF859P, SALL3, AL357140.1, MTCO1P21, AC104131.1, ATOH1, REXO1L6P,
RP11-321E2.9, RP11-321E2.7, AKIRIN1P1, AC136352.2, RP11-321E2.8, CUL4AP1, RP11-447H19.2, RP11-551G24.3, FAM166AP2, VN1R69P, VTI1BP4, DYNLL1P1, POU1F1, YPEL5P3, MTND1P35, RP11-272P10.3, SOX1, LUZP4, GRXCR1, NEUROD4, C2orf69P3, MTND5P8, RP1-203P18.1, RP11-713C19.2, C18orf63,
AL356806.3, SAGE2P, UNCX, CTC-575C13.4, CRIPTOP2, OR4C13, RP11-65E22.2, XPOTP1, HMGB1P46, AK4P6, CCER2, RP3-481A17.1, AC005477.1, OR4D9, RP11-311D14.1, USH2A, ADAM24P, CICP9, AC092568.1, THAP12P1, CBLL2, RP11-560B16.5, KCTD9P3, RP1-136J15.5, DNAJB3P,
RP11-568G20.2, OR7C1, OSBPL9P2, RP11-552O4.2, AP000361.2, RP11-249L21.4, ZMAT4, POU4F2, CEACAMP11, RPL18AP15, RP5-837M10.1, FAM90A17, PAICSP4, BARHL1, SHC1P1, RP11-25J3.2, GAPDHP24, KCNJ18, RP11-211A18.2, EZH2P1, TFAP2B, SEZ6L, SHISAL2B, RAX, CLK2P1,
TAC3, PTTG3P, RAC1P4, RP11-666O2.4, AC009948.7, CELF3, ZNF479, CTC-441N14.4, SKA2P1, CDK5R2, SNRPD2P1, SPATA46, SLC31A1P1, RP6-159A1.2, SPMAP2, ELOA3BP, RP11-301G23.1, KRT18P20, BCRP7, PKIB, RP4-792G4.3, ADAM11, RP11-234A1.1, ACTL6B, HNRNPH1P3,
POLR3DP1, RP11-160C18.2, RP13-492C18.2, RBFOX1, RP11-697H10.1, DUX4L32, ZIM2, RP1-4G17.5, AC016734.2, PRDX1P1, RP11-20I20.1, PANX3, RP4-614C10.1, AQP10, TMEM25, ASIC4, NACA2, MSI1, EIF4BP2, SINHCAFP2, SLITRK1, LRTM2, TCP10L3, CHST9, YWHAEP5,
PCDH8, RP13-638C3.6, HEPACAM2, RP1-99E18.2, RPS3AP34, KLHL10, DPY19L2P1, ELAVL3, CD164L2, PCLO, CEACAMP10, SSX9P, FDPSP2, ISL1, CHCHD2P6, MSH4, AC021106.1, TTLL8, USH1G, BCO1, HNRNPCP6, TPI1P1, FCN2, PBOV1, PCNPP5,
BEST2, HMGB1P11, PSG6, INSM1, SYT8, SLC47A2, RP1-179P9.3, SLC13A1, MTATP6P26, SLC8A2, CNPY1, LDHAL6FP, LMOD2, CYCSP48, CRHR2, RGS8, YWHAZP4, KRT36, TMEM253, IGFBPL1, RP11-475E11.9, RP11-240E2.2, RCOR2, ATRNL1, RP11-101E3.5,
AHCYP4, CYP2D8P, RPL7P11, NANOGP1, RP11-404F10.6, SHC3, HTR1F, SPHAR, NRXN1, DPP10, ACAN, ZPR1P1, ELAVL4, PHB1P5, CFAP61, YBX1P1, RPS2P48, CSRNP3, CNTNAP5, HMGN2P3, CHEK2P2, PTPRQ, RP11-369K16.1, MC2R, ATF4P3,
RP11-79L9.2, KCNH7, ATP2B3, GRM8, POU5F1P4, RP11-529F4.1, SRRM3, DBF4P1, AC104057.1, NOTUM, NHLH1, REPS1, ADGRA1, NPM1P35, DACH1, KCNQ2, FEM1A, PCDHB12, SPDYE7P, ALLC, TTL, RRM2P3, RP11-886H22.1, KLF2P4, AQP4,
C12orf56, PSG9, AC145141.1, DLX4, CCDC187, YWHAZP2, DPPA4, SERINC4, VWC2, RPH3A, TMEM215, PDIA2, AC234582.1, KCNH6, RP11-360O19.5, RP11-488L18.1, TMEM240, LONRF2, PSG1, POU3F2, MYO15A, CCNL1, CPNE6, HNRNPA1P15, RP11-522B15.6,
MCOLN3, TDRD5, AVIL, SSXP10, SPATA2P1, TRIM45, SMIM18, KCNB2, ACRV1, NUFIP1P1, TUBB8, UNC79, CELSR2, ASB11, AC000095.9, TEKT2, SPTBN4, PHYHIPL, FZD3, PCSK2, ADCYAP1, MYT1L, RP11-110J1.2, MYOZ2, CAVIN4

Transcription factor: ZNF676 (zinc finger protein 676)
